# BIOCARTA_NKCELLS_PATHWAY

Organism: Rattus norvegicus
Source: MSigDB C2, Enrichment Map gene sets
Note: members projected from human orthologs

Genes (15):
B2m, Il18, Itgb1, Klrc1, Klrd1, Lat, Map2k1, Mapk3, Pak1, Pik3r1, Ptk2b, Ptpn6, Rac1, Syk, Vav1
